Organism: Homo sapiens
Source: Gene Ontology annotations
Aspect: molecular function
Evidence codes: IEA electronic annotation

Genes annotated directly (1):
- MGAM (maltase-glucoamylase): enables, IEA

Further genes annotated to more specific terms (5):
- AMY1A
- AMY1B
- AMY1C
- AMY2A
- AMY2B

GO term: amylase activity
Catalysis of the hydrolysis of amylose or an amylose derivative.
Identifier: GO:0016160
Parent terms: is a hydrolase activity, hydrolyzing O-glycosyl compounds
Child terms with annotated genes: alpha-amylase activity (5)
